Smurf2 (SMAD specific E3 ubiquitin protein ligase 2)
Mus musculus, TFLink, small-scale evidence

Targets (3):
- Runx2 (runt related transcription factor 2): inferred by curator [TRRUST]; PMID 29087512, 24961731
- Rap1b (RAS related protein 1b): inferred by curator [TRRUST]; PMID 18842593, 29087512
- Mavs (mitochondrial antiviral signaling protein): inferred by curator [TRRUST]; PMID 24729608, 29087512
